nuclear lamina
Bos taurus, Gene Ontology annotations

The fibrous, electron-dense layer lying on the nucleoplasmic side of the inner membrane of a cell nucleus, composed of lamin filaments. The polypeptides of the lamina are thought to be concerned in the dissolution of the nuclear envelope and its re-formation during mitosis. The lamina is composed of lamin A and lamin C filaments cross-linked into an orthogonal lattice, which is attached via lamin B to the inner nuclear membrane through interactions with a lamin B receptor, an IFAP, in the membrane.

Identifier: GO:0005652
Parent terms: is a cellular anatomical structure; part of nuclear envelope; part of nuclear periphery
Child terms with annotated genes: lamin filament (3)
Aspect: cellular component
Evidence codes: IBA biological aspect of ancestor; IEA electronic annotation; ISS sequence or structural similarity

Genes annotated directly (6):
- LBR (lamin B receptor): is active in, IEA
- LMNA (lamin A/C): is active in, IBA | located in, IEA
- LMNB1 (lamin B1): is active in, IEA | located in, IEA
- LMNB2 (lamin B2): is active in, IBA | located in, IEA
- PRR14 (proline rich 14): located in, ISS; IEA
- SUV39H1 (SUV39H1 histone lysine methyltransferase): located in, IEA; ISS

Genes annotated directly: located in, IEA (4):
FAM111B, HLCS, PCNA, RNF220

Further genes annotated to more specific terms (2):
- NARF (nuclear prelamin A recognition factor)
- LMNTD2 (lamin tail domain containing 2)
